# M16.12 B cells

Organism: Homo sapiens
Source: BloodGen3 blood transcription modules
Method: co-expression across 16 blood transcriptome conditions

Genes (100):
- FCGR2B (Fc gamma receptor IIb)
- PDLIM5 (PDZ and LIM domain 5)
- SGTB (small glutamine rich tetratricopeptide repeat co-chaperone beta)
- LOC648509
- SHOC1 (shortage in chiasmata 1)
- KMT2C (lysine methyltransferase 2C)
- GTPBP10 (GTP binding protein 10)
- RAB24 (RAB24, member RAS oncogene family)
- PHF11 (PHD finger protein 11)
- LOC728127
- UBE2E1 (ubiquitin conjugating enzyme E2 E1)
- CGAS (cyclic GMP-AMP synthase)
- XRN1 (5'-3' exoribonuclease 1)
- PXMP4 (peroxisomal membrane protein 4)
- LOC652455
- S100PBP (S100P binding protein)
- GET4 (guided entry of tail-anchored proteins factor 4)
- LOC652773
- NFX1 (nuclear transcription factor, X-box binding 1)
- SH3BP2 (SH3 domain binding protein 2)
- HMGXB4 (HMG-box containing 4)
- ACTN2 (actinin alpha 2)
- RPL37 (ribosomal protein L37)
- ERBIN (erbb2 interacting protein)
- CD84 (CD84 molecule)
- LIG4 (DNA ligase 4)
- CARMIL1 (capping protein regulator and myosin 1 linker 1)
- POLR2J4 (RNA polymerase II subunit J4 (pseudogene))
- VWA5A (von Willebrand factor A domain containing 5A)
- SYNRG (synergin gamma)
- VPS13B (vacuolar protein sorting 13 homolog B)
- TIGIT (T cell immunoreceptor with Ig and ITIM domains)
- CAB39L (calcium binding protein 39 like)
- TXNL4A (thioredoxin like 4A)
- HS.129244
- HS.191230
- HS.373705
- HS.493947
- HS.512090
- HS.558488
- HS.561954
- HS.567477
- HS.567480
- HS.570330
- SEPTIN2
- PHTF2 (putative homeodomain transcription factor 2)
- GLB1L (galactosidase beta 1 like)
- PMS2P3 (PMS1 homolog 2, mismatch repair system component pseudogene 3)
- ZNF623 (zinc finger protein 623)
- SLC38A1 (solute carrier family 38 member 1)
- USP42 (ubiquitin specific peptidase 42)
- LINC-PINT (long independently transcribed non-coding RNA, p53 induced transcript)
- ANKDD1A (ankyrin repeat and death domain containing 1A)
- USP9Y (ubiquitin specific peptidase 9 Y-linked)
- LOC645600
- APOBEC3F (apolipoprotein B mRNA editing enzyme catalytic subunit 3F)
- XPOT (exportin for tRNA)
- C9ORF38
- POT1 (protection of telomeres 1)
- CCDC125 (coiled-coil domain containing 125)
- CEP152 (centrosomal protein 152)
- TMTC3 (transmembrane O-mannosyltransferase targeting cadherins 3)
- SRP54 (signal recognition particle 54)
- LINS1 (lines homolog 1)
- ABHD17B (abhydrolase domain containing 17B, depalmitoylase)
- MS4A2 (membrane spanning 4-domains A2)
- CELF1 (CUGBP Elav-like family member 1)
- NEDD9 (neural precursor cell expressed, developmentally down-regulated 9)
- KMT5B (lysine methyltransferase 5B)
- EXOC1 (exocyst complex component 1)
- STAU1 (staufen double-stranded RNA binding protein 1)
- DLL1 (delta like canonical Notch ligand 1)
- CLIC5 (CLIC family member 5)
- MIR17HG (miR-17-92a-1 cluster host gene)
- GALNT6 (polypeptide N-acetylgalactosaminyltransferase 6)
- CEP120 (centrosomal protein 120)
- LOC646144
- BRCA1 (BRCA1 DNA repair associated)
- CEP170 (centrosomal protein 170)
- RAP1GDS1 (Rap1 GTPase-GDP dissociation stimulator 1)
- METTL14 (methyltransferase 14, N6-adenosine-methyltransferase non-catalytic subunit)
- CACUL1 (CDK2 associated cullin domain 1)
- CCNL2 (cyclin L2)
- LOC441511
- PEX26 (peroxisomal biogenesis factor 26)
- LOC440354
- INTS4 (integrator complex subunit 4)
- PMS2P1 (PMS1 homolog 2, mismatch repair system component pseudogene 1)
- DCAF11 (DDB1 and CUL4 associated factor 11)
- LOC651316
- AMACR (alpha-methylacyl-CoA racemase)
- LOC648494
- SON (SON DNA and RNA binding protein)
- AKAP11 (A-kinase anchoring protein 11)
- LBH (LBH regulator of Wnt signaling pathway)
- ZNF292 (zinc finger protein 292)
- BCOR (BCL6 corepressor)
- ARRDC3 (arrestin domain containing 3)
- CC2D1B (coiled-coil and C2 domain containing 1B)
- IL2RA (interleukin 2 receptor subunit alpha)

Module aggregate: A15
